Organism: Homo sapiens
Source: Enrichr library SubCell BarCode
Set type: proteins located in a subcellular compartment
Resource: http://www.subcellbarcode.org/

Genes (17):
DCP2 DDX20 DOLK ERG28 GPR137B NES PNMA8A REEP1 REEP6 RPL3L RPS4Y1 ZBTB49 ZDHHC24 ZNF525 ZNF724 ZNF736 ZNF773

Gene list: U251 Unclassified N1 30609389
